Organism: Mus musculus
Source: MSigDB 2026.2.Mm, GO biological process

Members (18):
- Aatk (apoptosis-associated tyrosine kinase)
- Alk (anaplastic lymphoma kinase)
- Btk (Bruton agammaglobulinemia tyrosine kinase)
- Ctnnd1 (catenin delta 1)
- Ddr1 (discoidin domain receptor family, member 1)
- Erbb4 (erb-b2 receptor tyrosine kinase 4)
- Igf1r (insulin-like growth factor I receptor)
- Insr (insulin receptor)
- Iqgap1 (IQ motif containing GTPase activating protein 1)
- Ltk (leukocyte tyrosine kinase)
- Mapk3 (mitogen-activated protein kinase 3)
- Nrg1 (neuregulin 1)
- Ntrk1 (neurotrophic tyrosine kinase, receptor, type 1)
- Ptk2 (PTK2 protein tyrosine kinase 2)
- Ptk2b (PTK2 protein tyrosine kinase 2 beta)
- Ros1 (Ros1 proto-oncogene, receptor tyrosine kinase)
- Src (src proto-oncogene, non-receptor tyrosine kinase)
- Srms (src-related kinase lacking C-terminal regulatory tyrosine and N-terminal myristylation sites)

Set: GOBP_PEPTIDYL_TYROSINE_AUTOPHOSPHORYLATION
peptidyl-tyrosine autophosphorylation
Exact source: GO:0038083
